GO term: inner ear auditory receptor cell differentiation
Species: Mus musculus
Database: Gene Ontology annotations
Description: The process in which a relatively unspecialized inner cell acquires specialized features of an auditory hair cell.
Identifier: GO:0042491
Synonyms: auditory hair cell differentiation
Parent terms: is a hair cell differentiation; is a inner ear receptor cell differentiation
Child terms with annotated genes: auditory receptor cell fate commitment (5); auditory receptor cell development (38)
Aspect: biological process
Evidence codes: IBA biological aspect of ancestor; IDA direct assay; IEA electronic annotation; IMP mutant phenotype; ISO sequence orthology; NAS non-traceable author statement

Genes annotated directly (20):
- Atoh1 (atonal bHLH transcription factor 1): acts upstream of or within, IMP PMID:11973280; IDA (occurs in organ of Corti; results in acquisition of features of auditory hair cell) PMID:15543141; IDA (occurs in organ of Corti; results in acquisition of features of supporting cell) PMID:15543141; IMP (occurs in organ of Corti; results in acquisition of features of auditory hair cell) PMID:15543141
- Cdh23 (cadherin related 23 (otocadherin)): acts upstream of or within, IMP PMID:12121736
- Clrn2 (clarin 2): acts upstream of or within, IMP (occurs in cochlea) PMID:31448880
- Cux1 (cut-like homeobox 1): acts upstream of or within, IMP PMID:11544187
- Dll1 (delta like canonical Notch ligand 1): involved in, NAS PMID:9858718
- Gabra5 (gamma-aminobutyric acid type A receptor subunit alpha 5): acts upstream of or within, IMP (part of cochlea development) PMID:17021187
- Gabrb2 (gamma-aminobutyric acid type A receptor subunit beta 2): acts upstream of or within, IMP (part of cochlea development) PMID:17021187
- Gabrb3 (GABRB3, gamma-aminobutyric acid type A receptor subunit beta 3): acts upstream of or within, IMP (part of cochlea development) PMID:17021187
- Gfi1 (growth factor independent 1 transcription repressor): acts upstream of or within, IMP (occurs in utricle; results in acquisition of features of cochlear inner hair cell) PMID:12441305; IMP (occurs in utricle; results in acquisition of features of cochlear outer hair cell) PMID:12441305; IMP (occurs in cochlea; results in acquisition of features of cochlear inner hair cell) PMID:12441305; IMP (occurs in cochlea; results in acquisition of features of cochlear outer hair cell) PMID:12441305
- Grxcr1 (glutaredoxin, cysteine rich 1): acts upstream of or within, IMP PMID:12405956
- Jag1 (jagged 1): acts upstream of or within, IMP (occurs in utricle; results in acquisition of features of auditory hair cell) PMID:16495313; IMP (occurs in organ of Corti; results in acquisition of features of cochlear outer hair cell) PMID:16495313 | involved in, ISO; IEA
- Jag2 (jagged 2): involved in, IEA
- Kcnma1 (potassium large conductance calcium-activated channel, subfamily M, alpha member 1): acts upstream of or within, IMP (occurs in organ of Corti; results in acquisition of features of cochlear outer hair cell) PMID:15328414; IMP (occurs in organ of Corti; results in acquisition of features of cochlear outer hair cell) PMID:17074442
- Mcoln3 (mucolipin 3): acts upstream of or within, IMP PMID:12403827
- Minar2 (membrane integral NOTCH2 associated receptor 2): acts upstream of or within, IMP PMID:35727972
- Myo6 (myosin VI): acts upstream of or within, IMP PMID:10525338; IMP PMID:5980120; IMP PMID:7493015 | involved in, IBA
- Myo7a (myosin VIIA): acts upstream of or within, IMP PMID:11753415; IMP PMID:12121736; IMP PMID:15389316
- Pcdh15 (protocadherin 15): acts upstream of or within, IMP PMID:16481439
- Pou4f3 (POU domain, class 4, transcription factor 3): acts upstream of or within, IMP (occurs in cochlea; results in acquisition of features of auditory hair cell) PMID:12585968; IMP (occurs in organ of Corti; results in acquisition of features of auditory hair cell) PMID:8637595
- Ush1c (USH1 protein network component harmonin): acts upstream of or within, IMP PMID:14519688

Further genes annotated to more specific terms (35):
- Alg10 (ALG10 alpha-1,2-glucosyltransferase)
- Ankrd24 (ankyrin repeat domain 24)
- Atp2b2 (ATPase, Ca++ transporting, plasma membrane 2)
- Clic5 (chloride intracellular channel 5)
- Clrn1 (clarin 1)
- Elmod3 (ELMO/CED-12 domain containing 3)
- Fgfr1 (fibroblast growth factor receptor 1)
- Grxcr2 (glutaredoxin, cysteine rich 2)
- Kcnq1 (potassium voltage-gated channel, subfamily Q, member 1)
- Lhfpl5 (lipoma HMGIC fusion partner-like 5)
- Mir96 (microRNA 96)
- Myo3a (myosin IIIA)
- Myo3b (myosin IIIB)
- Nherf1 (NHERF family PDZ scaffold protein 1)
- Notch1 (notch 1)
- Pafah1b1 (platelet-activating factor acetylhydrolase, isoform 1b, subunit 1)
- Pdzd7 (PDZ domain containing 7)
- Pls1 (plastin 1 (I-isoform))
- Rac1 (Rac family small GTPase 1)
- Rbpj (recombination signal binding protein for immunoglobulin kappa J region)
- Rest (RE1-silencing transcription factor)
- Ripor2 (RHO family interacting cell polarization regulator 2)
- Scrib (scribbled planar cell polarity)
- Sec24b (SEC24 homolog B, COPII coat complex component)
- Slc4a7 (solute carrier family 4, sodium bicarbonate cotransporter, member 7)
- Slitrk6 (SLIT and NTRK-like family, member 6)
- Sod1 (superoxide dismutase 1, soluble)
- Strc (stereocilin)
- Tecta (tectorin alpha)
- Tmc1 (transmembrane channel-like gene family 1)
- Tomt (transmembrane O-methyltransferase)
- Tprn (taperin)
- Triobp (TRIO and F-actin binding protein)
- Wdpcp (WD repeat containing planar cell polarity effector)
- Whrn (whirlin)
